medial intermediate part of entorhinal cortex
Homo sapiens, Harmonizome dataset Allen Brain Atlas Prenatal Human Brain Tissue Gene Expression Profiles

Set type: tissue
Association: gene-tissue associations by differential expression of gene across tissues
Measurement: gene expression by microarray

High expression (800):
LOC100132062, LOC100272216, ANKRD19P, HEXA-AS1, DMRT1, MST1P2, PAGE4, KRT74, LOC100131785, UNC45B, PSG11, TFR2, DGKI, SNHG17, NMRAL1, MST1, CAGE1, LOC494141, LOC393078, HIPK4, GUSBP5, SACK1F, PLB1, ENTPD6, CHRNE,
CYP1B1-AS1, HOXB13, PSTK, ADAMTS2, DPRX, EN1, YPLR6490, UNC5A, AMBP, OR2K2, MST1L, GGT7, ABITRAM, JAKMIP1, PRB1, CHRM1, ZNF876P, PWWP3B, POLR3G, PCGF1, ERMARD, PCDHGB4, CCDC183, TSPYL5, ARMCX5,
GPR176, STK35, SLC68A1, ZNF415, ABCC12, POSTN, GSG1, KLHL15, SUB1, LIN7A, TMEM170B, AWAT2, PFN3, RNF32, EXOC8, MEIOC, C1QL3, GUCA2A, LRRC30, OR2M3, RGS8, C2CD4D, LCE2B, HSF2BP, CLEC4D,
MYBPH, PTK2B, C2orf80, DOLPP1, TAF7L, KLHL33, BDH1, ARHGAP22, CCDC42, PARVB, ENTPD7, PPP4R1L, LOC729652, RBP5, PAN2, LAMP3, EDEM3, LOC100287704, AMMECR1L, SULT4A1, IGFL2, BHLHA15, EHD3, CYP4Z1, SLC51B,
LINC00588, CYP2J2, LOC400553, TEX11, CHST8, ATP6V1E2, TMEM145, CRYGD, FILIP1, AIPL1, TGM3, TYW1, ORC4, POLE4, DUSP9, FMNL1, SH2D1A, PTPRQ, SEMA4F, CFAP97, SCRN3, STK16, SUGT1P3, LSMEM2, ST6GALNAC6,
BAALC-AS2, CARD10, PLXND1, LOC100129361, OXCT2, MATN1-AS1, ZCCHC12, RSPH10B, PRDM10, ARMC12, RABEP1, ZNF560, LETR1, PLA2R1, TENT5B, PSMA6, SLC35A1, ZNF252P-AS1, UBP1, SPANXN5, IRF6, NAA80, HNF1B, NANOS2, TRIM31,
SPDYA, DUSP19, ZC3H12B, ACVR2A, NIT2, MORC1, AREG, TAF1L, ZFP69, NRSN2, ZNF425, JAKMIP3, ETV1, ETV2, ZNF672, FLJ37201, DUOXA2, CMBL, ERLEC1P1, RIN1, ZNF594, AMN1, C15orf61, ZNF41, TGM1,
GAGE12J, MRPS35, HSF4, C19orf73, FAM131A, EXTL1, LGALS7, FAM218A, CFD, KRT12, GRIA2, EFCAB5, LGALS7B, RAB39B, ABCB8, GAGE6, RBX1, CFAP95, PSD3, PAX8-AS1, NDUFB1, TRAPPC10, NUDT11, EXOC3L4, ABCA17P,
SH3GLB2, ARHGAP10, NDUFAF7, NAPB, DEFA5, LINC00907, STX18, HCG4, PNMA8A, OLFM4, SLC22A3, ZNF23, TFCP2L1, UQCRQ, SPANXA1, KRABD4, C1QTNF8, USP15, DNM1L, DNAJC12, PAXIP1-DT, FCRLB, IPO5, DDN, SCAMP1-AS1,
CAPN10, ASB14, AP1G2, MATN2, CHLSN, OIT3, CNBD2, DCAF12L1, LOC100287525, GPRIN1, ZZZ3, KLK11, CCDC32, CAMK1G, DLGAP2, TPTE2P6, CMTM4, NBEA, EPOR, CLDN8, SATL1, CSF2RB, LOC414300, NPB, OR10G4,
FAM153A, MACF1, FHL3, PCNX4, ZNF347, SENP1, ZNF271P, MSANTD2, LSM3, GUCA1A, CCNO, AKAP14, PTPRR, RETNLB, LOC441268, TAS2R30, XK, BMAL1, CDRT4, CRLF1, GABRD, RUBCN, PIGK, IL27RA, COQ7,
CNTD1, ZNF74, CATSPERD, ADAMTS3, TASOR, RRAS2, IFIT5, C2orf69, CPLX3, FREM3, SCG3, BBS5, AGPS, CROCCP2, TOMM40L, IGLL3P, ACOT4, TNFRSF13C, ZNF658, KIAA1549L, EXO5, AHRR, PLAAT5, BCAT1, ZC3H11D,
MIR7-3HG, KCNG1, GRXCR1, LINC00942, HIF3A, MAP7D2, BPNT2, ZBED8, LOC729732, RNF212, PPARG, CATSPERQ, RLIG1, LANCL1, BNC1, TNFSF8, OSTM1, FZR1, IFT70B, FBXO15, NEK10, TRAPPC6B, CHRNB4, DNHD1, PPM1M,
ODAM, SLC60A1, COX16, ZC3H7A, NR1D1, ZNF613, ALG11, ARL6, C1orf53, NFE2L3, PAM16, LOC388242, TAS2R4, NR2F1-AS1, DOP1A, LOC100288570, MS4A14, CSMD1, LINC00421, ERP29, ADCK1, AMZ2P1, GAS2L2, SMIM13, LOC375196,
NAA38, DDX43, GATC, BLOC1S1, COX7B, MED21, MAN1B1-DT, MRPS31, MEPE, ZNF706, TMEM266, SH2D7, KALRN, RFC3, ST3GAL4, SLC35D4, TRIM14, SCARF2, LOC100130100, SIMC1, CUZD1, AOX1, ZNF215, RAMP2-AS1, COMP,
RUBCNL, FBXL22, TMTC4, B3GALNT1, AMZ1, PYCR3, TMEM200A, ZNF488, HCG9, DMP1, SNCA, TBC1D26, MBNL1, ZNF75D, ZDHHC23, CRYGA, ARRDC2, PFDN4, MREG, MAPK8IP1, RTN2, PLCB2, NBPF22P, C8orf48, ADGRG2,
ASCL2, IL11, LINC01140, TMEM215, SYCP3, CACNA1F, PPP2R3C, ADI1, PSMA8, KCNN1, SYDE2, ZNF727, NPVF, LOC644189, ELMOD3, MAGEB2, KLHL31, KLHDC1, GJD3, ARHGEF9, TMED8, TARS1, USP12, CCDC73, PCYOX1L,
ATG3, SLC29A4P1, MOV10L1, FBXO44, FAM201A, FLJ23867, ICAM5, LOC391322, ZFYVE9, FAM225A, SH2D2A, TSPAN16, PNPLA7, OSCAR, RMDN2, OR10H1, C1orf74, GREM2, DYDC2, LINC00239, C20orf204, SNORC, GTPBP10, TIMM8B, NME5,
CFAP36, WDR7, DENND10, LANCL2, ADGRB3, SLC30A3, VWC2, MAP7, SEPTIN12, AARD, KRT24, PIM2, MMP10, TAF9B, DPYD, KYNU, COP1, HOOK1, FCF1, HAUS2, CDK3, SCN8A, FBXO28, SLC8A3, UQCR11,
EGR4, PDXP, CHMP6, SPANXD, TEX29, GNE, TMEM47, IL20RB, RAB3IP, TACSTD2, ARMC10P1, THBS4, LYRM7, RYR1, SLC25A10, SLC12A3, KCTD4, ZDBF2, PSD4, U2SURP, SH3GL2, RASAL1, RGS14, MIPOL1, ATG2B,
OTUD1, FAM13C, ACSL4, WASHC3, TNFSF18, CPD, FMN2, TSTD1, STYX, SH3BGR, RIPK2, CDHR3, VILL, OXSM, DCAF11, GNAQ, PDIA2, LINC00260, STC1, TRIML2, LRRIQ4, DPPA2, USP18, SETD3, TM9SF2,
COL24A1, AK5, HYKK, MAS1, SLC29A4, C14orf132, PASD1, UTP14C, AFG1L, TMEM168, GNLY, KIAA0825, GALR1, EIPR1, ZDHHC21, DPT, TMEM254, CYP19A1, ABHD2, SLC4A10, ZNF185, UCN, SLF1, TMEM242, PNCK,
ALAD, ECEL1, STK32A, GOLGA8A, WNT10B, MTMR12, NR2F2, DACH2, UCHL3, LOC202181, SAMD3, ZNF526, PAQR3, KCNH8, GOLT1B, ZNF774, KDF1, HAPLN2, C11orf58, LOC100133211, DYNLT2B, C12orf42, TNFAIP2, BORCS7, GTF2F2,
SLC25A32, FAM153B, C2CD2L, ZNF837, REPS2, LRRIQ1, BDKRB2, CYP1B1, KIAA0408, KLRG1, PTER, ZFP1, RAD9B, SPIDR, HENMT1, CDK9, TASP1, TAPBPL, HOMER1, NCDN, WDFY1, CD163L1, HAX1, PTPRG, TYW5,
FAM216B, UBR3, RPP38-DT, ENOX2, TTC39B, SLC16A2, PRMT9, AHR, MICAL2, LRRTM4, LOC199882, ADGRL2, SLCO3A1, PDE2A, NUP50, AKAP11, LYRM2, AP1M2, TXNDC9, SPINK2, RINT1, SRP19, ZNF582, SS18L2, PCDH20,
SHPK, KCNV1, RBM11, PLP1, CLECL1, PPM1N, HACL1, KIAA0930, GSTT2, SLC39A2, RAPGEFL1, DCBLD1, SEC24D, BRINP1, AHSG, TNFRSF10B, IGLL1, EFCAB7, ZNF461, TRIM7, PNPLA6, MANSC4, MESP1, PEX11B, PRR14L,
SLIRP, B3GAT2, SLC38A8, POLR1E, ASB2, HUNK, JOSD1, FAM81A, TOP3A, SOCS7, LOC100132240, SNX13, CPNE6, DHX33, PLPP6, TMOD2, OR6N1, ZMAT3, SMC6, SIRPA, RBFOX3, IER3, RAB24, WSB2, ANKRD28,
ANKRD65, NABP1, RGS21, TCP10L3, TBC1D12, MOB4, KRT8P41, USP37, NCOA7, TMEM268, LINC00473, POLR2K, GARIN1B, SNHG7, MRPS23, USP16, TEKT5, RSAD2, ANKRD13D, IRF1, CNTNAP4, LOC392145, CTNNB1, FAAP20, DUSP2,
NR4A3, MGAT5, OR4X1, PRORSD1P, HSD11B1L, TXLNB, TCHH, SLC9A6, DEFB136, FOXO1, GGT8P, RARS2, TCEAL1, MRPL40, ARHGEF33, POLR3GL, ZRANB3, RERGL, ENTR1, ZNF710, GPR158, HCCS, LOC100270746, CPNE7, GDA,
SLIT3, ANKRD13C, BORCS6, PPDPFL, ZNF746, KCNIP3, INTS3, SPINK5, ST6GAL2, CYP1A1, SH2B3, DUBR, CDK16, TGFA, KCNH3, FABP12, NRG3, PITX1, ZNF550, KIF25, HTR1D, TPTE2P1, ARMC10, UBQLNL, ZNF396,
PGPEP1L, KLHL2, SLC41A2, TERF1, CFAP20DC, COX7C, PYROXD1, ATG16L2, CCR5, SEC22C, NCKIPSD, RHOV, FAAH, PIGG, CRIP3, TUSC1, TDRD7, MEP1A, SLC46A1, LARS2, ANOS1, DNMT3L, KLHL35, GCKR, ATXN7L3,
SLC16A11, NATD1, CACNB1, SV2B, UBLCP1, SOCS5, CPSF2, ALKAL2, ZKSCAN8, FLG2, SCIN, MAP3K5, TOMM70, SLED1, OR7D2, ZBTB5, NDC1, PDZD4, SLC50A1, ACTR3C, KRTCAP3, BMS1P12, COL25A1, SRD5A3, SEC24A

Low expression (774):
TICAM1, KIF13B, ATP7A, NRM, APLNR, CHRFAM7A, TRIOBP, ONECUT2, RAB9BP1, LOC646050, DECR1, SLC25A20, COL18A1, ZIC3, ENO3, PDLIM2, FAM43A, CRKL, CAVIN1, KHNYN, C17orf75, EZR, MIF4GD, FAM114A1, WASHC4,
SERTAD4, GPIHBP1, TSPAN6, GRAP, PRELP, ANP32AP1, MIS12, SP6, AHCYL1, HCG18, TNFRSF1A, XAF1, PCSK6, MTA3, ARHGAP5, SNCAIP, HSPA12B, NANOGP1, IL13, TMEM150A, ULK4P3, ECI2, ABHD14B, USH1G, SCARNA17,
PRF1, EPS8, ANKRD52, GPX4, ALPI, ZNF474, IRX5, CASKIN2, MYL12A, GSTO1, TRIM5, COL6A1, CD34, TMPRSS9, SORBS3, RBPJP6, TTBK2, SLC22A1, LOC442293, KCTD20, ZNRF3, ENG, SLC25A3, LRRFIP2, USP40,
HIGD2A, RBMS2, OR4D6, CDK2AP1, PLCXD1, ALKBH8, NCBP3, ALDH4A1, KCTD5, ST7-AS1, UACA, TCAF2, ABCB1, HJV, THNSL2, COMMD1, H2BC14, TMBIM6, SYPL1, PDCL3P4, AGPAT3, LINC01144, FBXO47, RTP2, CYYR1,
ARMH4, ZNF800, STKLD1, GLUL, FBXO8, LOC389332, GCSH, PRAP1, PLEKHF1, ABRAXAS1, FLJ42393, MAML2, ARID3A, EGFL8, LINC00442, ZSWIM7, TENM1, PDE6H, RNF135, LOC100128816, SEPTIN9, DPP7, GPRC5C, ADSS1, NFKBIA,
RNF146, GPX7, KCNJ1, MIEF1, NCMAP, NIPSNAP2, TRPT1, LRP6, CBLN1, NT5C, SLC16A3, ZNF770, WASHC2C, CTSZ, ABCC6, CLIC4, COX4I1, EPHX3, ROBO4, TGIF1, EGFL6, OR8G1, SEC11A, CLEC1A, IRX6,
HMBOX1, PLCL1, EDN1, PDE1C, RGPD8, VWF, LIMS1, IL1R2, HEYL, CRPPA, SINHCAF, ZNF275, SDC4, ESAM, SLC16A1, HTRA3, LINC01588, TES, NLRX1, BMP2K, SLC25A5, ARAP1, FAM194C, FBLN5, ARHGAP19,
CNPY1, TBX21, LAMC1, PLOD1, CIITA, IFT25, SERTAD3, IL25, PDSS1, BOLL, LOC441601, SERPINH1, TTLL10, DHRS4L1, PLA2G2C, S100PBP, SLC49A3, LOC100131532, MYO7B, FRS2, PLA2G4F, TRAM2, CCDC159, HEATR6, SMAD1,
ATP6V0A4, LAG3, IFITM3, TULP3, ADCY7, RBKS, CASC2, KIAA1958, ETS1, SELP, TLE3, DOK2, LRCOL1, THRSP, REM2, CHRAC1, AKNAD1, TARS3, TGFBI, CPPED1, BARHL1, LOC100134173, LOC729088, NR2E3, DNAAF3,
REPIN1, CSAG4, OCLN, MMUT, EBF1, ADAM15, SMPD5, PREX1, SCRN2, SLC9B1P1, ELAVL1, FES, SLC5A4, PCDH12, ACKR2, OR10H4, CLDN5, TFAP2E, PRICKLE3, GIMAP1, VSX1, NOXA1, YBX3, FNIP1, UBD,
HADHB, PPBP, VPS13B, RHOD, SPINK1, SUPT3H, HSPB2, PIK3R6, LILRB3, TMEM184A, FHL2, POU3F2, ADAMTS4, COL1A2, PATE2, GALNT12, SLC6A20, PCBP2, TBC1D1, OSM, ACSBG2, GZMH, TMEM87A, CIMIP5, HMG20B,
S100A16, LYPD6, GPR137B, MVP, SZT2, ECRG4, STARD7, UBE2L3, CLPSL2, PTHLH, LDLRAD3, CYSLTR1, SAMD9L, LHFPL1, SPATA42, CD9, ADNP, CKAP2L, MYH9, KLF4, FOXP2, KLHL20, CD82, PPBPP2, TMEM37,
MIR663AHG, PSME1, ERBIN, GIMAP4, SPACA5, IL4R, GSTCD, UBA7, ATP6V0E1, IKBKB, SHKBP1, RGN, PICSAR, SLC5A11, GSTM5, ABCA1, ARHGEF15, SRRM4, RHOA, TRIM21, SSH3, GAL3ST2, HMGN1, TM4SF1, GPA33,
CMC4, C1orf226, COL28A1, LOC341378, IGFBP1, TAS2R14, C3orf36, UNC5B, MACROH2A1, IL32, EIF2D, ST13P4, OR4K1, PHF7, CASS4, DHFR, COL2A1, FOXS1, SOX7, FLNC, GALNT2, C15orf62, ABTB1, CATSPERE, PYM1,
WBP11, CSNK1A1P1, LIMA1, RGMA, HYPK, SQOR, SLC20A1, CEACAM22P, TMEM201, BBX, TEAD1, FCER2, ICOS, HEPACAM, IFITM4P, EHMT1, POU4F2, ANKRD31, TTC22, SLC25A21-AS1, OR10J3, CPT2, VGLL4, DPF3, OLFML1,
MIER3, TCP11, RAB37, SDHD, APOBEC3B, NTPCR, TOB2P1, COL16A1, AFAP1L1, ALDH18A1, IFITM2, CCDC81, ZIC1, SRARP, APLP2, TGFB1I1, ESD, PF4, BACE2, KRTAP19-6, ITGA11, TSPAN32, MGAT1, COL26A1, OR2A20P,
GPR151, WDR76, SVIL, ADGRD2, SGF29, NUPR1, PSMG2, STEAP3, TMEM109, XIRP2, NR0B2, NSRP1, FOLR1, C1QL4, KLK1, ARMC2, BCL2L13, PLA2G4E, CLVS2, CHRNA10, SGO1, PFKFB3, TMEM216, CA2, KCNH6,
CTCF, EPSTI1, TM4SF18, LTK, PRDX3, LCLAT1, PDLIM1, IRF2BP2, KRTAP10-8, ADA, YTHDF1, SAA1, NFATC3, LOC388849, HSPA1L, SLC16A9, CEACAM4, APLN, ARHGEF3, SPMIP9, PLXDC1, TYW1B, TMEM192, AQP5, C18orf54,
GFOD3P, KCNJ10, GSDMD, AGO2, RPS13, CD72, ERAP2, ZNF367, CHST13, SERPINA5, ECSCR, CXCL16, SOX30, ABCC4, CPSF4L, APOBEC3G, CYP27C1, MFRP, NT5C2, ABHD4, TGIF2, LOXHD1, CSTB, ACTR8, ERCC1,
CFAP299, IQSEC3P3, GAPDH, CCN1, RD3, NDUFA9, GSTM2, AQR, PAFAH2, PTH, PPARA, LOC100129781, MSX2P1, ART5, TFEB, SGPL1, TAPT1-AS1, OR2A14, TCF7, IBTK, SPSB1, CRISPLD2, ANTXR2, PPY, PSMB6,
CIBAR2, LEUTX, EPHX2, TIMD4, ZNF823, SCN4A, LOC79160, TOR1AIP1, TAF3, LCN1, TMEM184B, H2BC13, SLC9B1, ANXA2, HSPB8, LRRC43, RAB2B, GPR75, IFNLR1, DSP, FBLN2, DRC12, TBC1D16, EP400, NXN,
VNN1, NME3, MAPKAPK3, PAF1, OR6C75, PCBP3, FSTL1, PRDM5, PPTC7, PCDH15, WDR62, LDLRAP1, ANXA2P3, PEAR1, RCOR2, VWA2, RRS1, CXCL13, PALD1, TFPI2, ZNF219, ZNF319, RNF213, MYO10, SDR39U1,
ACSS3, ANP32CP, FOXR2, LINC03040, PVALB, STK33, PSMD11, IPMK, DRAM1, SLC12A7, SAV1, PGPEP1, ENPP6, KY, SRI, HNF4A, NME6, HSD17B4, PRSS33, FAM151A, C1orf56, TEDAR, PCDHB12, DCP1B, RMND1,
HOXC6, SAP18, KRT16P2, SERTAD2, RBM43, TMEM38B, KIF1C, CYP4F12, DMPK, GCNT4, RTL10, NEK3, SPINK4, CDK11B, PCDHGA8, ANKRD35, SCARA3, TCEA1, FANCC, NECAP2, SOD2, TRMT112P6, ISL1, ACSM5, RUVBL1,
SMPDL3B, OR8B8, U2AF1, NDRG2, TARP, G3BP1, ALDH1L2, ASS1, MYEF2, HNRNPUL2, IFITM1, UBE2R2, PLIN2, MIR4435-2HG, ACVRL1, LOC392264, CCDC192, USP13, ACP6, CDH11, CPM, ATG14, ERMAP, LRRC37A6P, PLAU,
GTF2I, GAS1, ELN, SCYL2, AKR7A3, LRP4, VKORC1, MRPL35, CAMP, SLC37A3, IGHG4, HBD, ZNF662, DNAJC13, BBS2, GPR35, SRSF4, COL15A1, LTBP2, BHLHE40, FBXO32, TRIM38, RBP1, ACTMAP, STARD9,
OR1L4, HOXA7, PLIN4, PCDH11X, CCR3, SAT1, KLHL34, DHRSX, FBXW10, HES7, ZNF827, XAB2, TAGLN, CCDC163, ITPR2, GPRC5D, ANXA5, NKX3-2, OR5A2, ETV6, ACADM, SYN1, PMEPA1, STMP1, OR2A9P,
HOXA3, RNF216, GDF3, ABCG5, ZSWIM8, GPX1P1, NID1, CTAGE15, RPP25L, H3C1, GPRC5A, MAK, SIX3, CRB2, DPEP1, C16orf89, LIN28B, MMRN2, PAX3, EVA1B, DELE1, EVC, MAGEA8, KIAA0319L, HVCN1,
ZNF114, CDH23, BSPRY, ARAF, MTHFSD, DNAAF8, SLC6A11, PLEKHM1, MFAP2, LOC644083, CNKSR3, CCDC57, SMAD5, RANGRF, ITGA4, GABRR3, CHD6, BPI, NCAM1, PAPSS2, HDC, TONSL, DIABLO, PAX2, SKA1,
CYBRD1, CEP41, OR11H1, PCDHGB1, ETHE1, RNF115, RNF114, C2CD3, WNT10A, TMEM25, TMEM185B, BCORP1, EIF1, GAB3, AJUBA, POU3F4, SLC25A5P1, ALX1, FOXL2, H2BC26, SERPINB6, BCAS1, TOR1AIP2, GIMAP2, GPRC5B,
PPP1R11, COL4A1, IGFLR1, NPLOC4, SNX1, SPDL1, KCNH1, PURA, ITIH6, FAM47B, ECI1, WAC-AS1, CXCR1, CAV1, ECM1, NXPH4, SELENBP1, GFI1B, MDFI, PHOX2B, SFTA1P, LINC00999, H2BC9, OR8U3
